TGIF2LX (TGFB induced factor homeobox 2 like X-linked)
Homo sapiens, ChEA3 tissue library, heart

Content: genes co-expressed with the factor in samples of this tissue

Co-expressed genes (300):
AB019438.66, ABC12-47043100G14.2, ABC8-43014700C16.1, ABC9-43961700F1.1, ABHD17AP7, AC004386.3, AC005040.3, AC005042.1, AC005176.3, AC005626.3, AC005794.1, AC006070.12, AC006133.3, AC006335.10, AC006445.1, AC006499.9, AC007064.29, AC007136.1, AC007322.3, AC007322.5, AC007967.2, AC008622.1, AC008641.1, AC008746.10, AC008984.5,
AC008984.6, AC009121.1, AC009237.13, LINC03052, AC009237.6, AC009480.4, AC009491.1, AC009518.3, AC009892.2, AC009969.1, AC010086.5, AC010141.1, AC010141.6, AC010141.8, AC010154.2, AC010518.2, AC010518.3, AC011380.1, AC012363.1, AC015818.6, AC016734.1, AC018902.1, AC019185.3, AC022210.1, AC023274.4,
AC026449.1, AC037482.2, AC055866.1, AC063956.1, AC063956.2, AC069499.1, AC073130.2, AC078974.2, AC079150.2, AC083939.1, AC087651.1, AC090955.5, AC091304.1, AC092580.2, AC092628.3, AC096649.1, AC097463.1, AC097463.2, AC098784.1, AC103563.5, AC104581.1, AC105009.1, AC106883.1, AC107399.1, AC113618.2,
AC114755.2, AC114973.1, AC133104.2, AC134915.1, AC135999.2, AC136352.1, AC136616.3, AC137675.1, AC151960.1, ADAM20P2, ADAM20P3, AE000660.21, AF196972.10, AF213884.1, AGPAT5P1, AL031601.4, AL049872.1, AL135842.1, AL138751.1, AL158839.1, AL162426.1, AL356135.1, AP000350.7, AP000350.8, AP000362.1,
AP000457.2, AP000648.3, AP000705.6, AP000859.4, AP000860.2, AP000949.1, AP001506.1, AP001888.1, AP006288.1, ARAFP2, ARL2BPP10, ATP5F1EP1, AZU1P1, B4GALNT2P1, BECN1P2, BMP6P1, BPY2, BPY2B, BPY2C, BRK1P2, BTBD7P2, BTG4P1, C2orf69P3, C2orf69P4, CCND3P2,
CDY11P, CDY12P, CDY13P, CDY15P, CDY17P, CDY1B, CDY20P, CDY2B, CDY8P, CEND1P1, CFTRP2, CH17-184J24.2, CH17-184J24.3, CH17-184J24.4, CH17-184J24.5, CH17-220P3.1, CH17-220P3.2, CH17-220P3.3, CH17-223I5.10, CH17-223I5.7, CH17-60O17.4, CH17-60O17.6, CH507-42P11.1, CHEK2P3, CHEK2P5,
CIR1P3, CLUHP1, CLUHP11, COL11A2P1, COTL1P2, COX6B1P7, CR759815.1, CR847794.1, CRIP1P1, CRYGGP, CST12P, CT45A8, CT45A9, CT476828.1, CT476828.10, CT476828.11, CT476828.12, CT476828.13, CT476828.14, CT476828.15, CT476828.16, CT476828.17, CT476828.18, CT476828.19, CT476828.2,
CT476828.22, CT476828.23, CT476828.24, CT476828.25, CT476828.3, CT476828.4, CT476828.6, CT476828.7, CT476828.8, CT476828.9, CT47A1, CTB-147N14.7, CTB-23I7.2, CTB-60E11.12, CTB-83J4.3, CTC-258N23.3, CTC-281M20.3, CTC-360J11.6, CTC-360J11.7, CTD-2020P22.1, CTD-2031P19.4, CTD-2054H24.1, CTD-2057J6.1, CTD-2132H18.5, CTD-2194M22.1,
CTD-2230M5.1, CTD-2267G17.2, CTD-2272G21.3, CTD-2345H1.1, CTD-2356P16.6, CTD-2526A2.6, CTD-2526L21.2, CTD-2564P9.3, CTD-2579N5.4, CTD-3051L14.14, CTD-3073N11.7, CTD-3216D2.4, CU104787.1, CXorf51B, CYCSP30, CYP2C59P, CYP4F36P, DEFA10P, DEFA11P, DEFB104A, DEFB104B, DEFB105B, DEFB106A, DEFB106B, DEFB108D,
DEFB110, DEFB113, DEFB114, DEFB116, DEFB117, DEFB121, DEFB127, DEFB128, DNAJC19P2, DNAJC19P3, DNM1P30, DNM1P50, DUX4L1, DUX4L12, DUX4L13, DUX4L2, DUX4L20, DUX4L21, DUX4L22, DUX4L23, DUX4L24, DUX4L29, DUX4L3, DBET, DUX4L4,
DUX4L5, DUX4L6, DUX4L8, ELL2P4, FABP12P1, FABP5P13, FAM166AP10, FAM166AP5, FAM166AP9, FAM197Y1P, FAM90A18, FAM90A19, FAM90A21P, FBP2P1, FGFR1OP2P1, FRG2GP, FRG2IP, FTHL17, FTLP13, FXNP1, GAGE12C, GAGE12D, GEMIN2P1, GNG5P1, GNG5P5,
GPM6BP3, MAS1LP2, GRAMD4P1, GRAMD4P6, GS1-388B5.8, GS1-466O4.3, GS1-466O4.5, GSTA11P, GU182338.2, GU182339.6, GU182343.7, GU182351.11, GU182351.6, GU182352.6, GU182353.5, GU182354.3, GU182354.5, GU182355.5, GU182357.5, GU182358.3, GU182360.3, GXYLT1P1, HAUS8P1, HCG19P, HIGD1AP15
